Organism: Homo sapiens
Source: ChEA3 tissue library, osteoblast
Content: genes co-expressed with the factor in samples of this tissue

Co-expressed genes (300):
MTHFD2, ASNS, ARHGEF2, HSPA13, KCTD15, ADM2, CARS1, ZNF770, FAM220A, WDR41, COL5A1, GARS1, PSAT1, SARS1, ZNF146, PCK2, XPOT, SLC1A4, ALKBH8, OSBPL6, TARS1, COL5A2, EPRS1, SLC38A1, CHAC1,
TSEN15, SLC6A9, ZFP69, CYP2R1, FAR1, MARS1, TRIB3, GPT2, IMPACT, AGPS, SESN2, RIOX2, CYP27C1, BLTP3A, RAB23, PYCR1, ZNF260, SLC1A5, WARS1, MTMR9, TUBE1, TMX3, ZNF569, COG5, NARS1,
GRB10, RAB6A, KMT5B, RNF41, EIF2S2, TMEM267, C17orf107, UGGT2, IFRD1, GPX8, HERPUD1, FERMT2, GZF1, ZFP69B, SLC30A5, RDX, GLIPR2, APOOL, XBP1, TCEA1, GUF1, YARS1, KLHL28, RCAN1, CHSY3,
KLHL2, TES, TMEM268, ZNF25, ALDH1L2, VKORC1L1, LARP6, CDC73, RAB10, ZMYND11, ELMOD2, CXXC5, SPARC, LINC02693, C5orf24, DUSP8, SIAH1, PRKAB2, ATPSCKMT, ULBP1, BGN, DPY19L3, ZNF711, UTP14C, METTL4,
UBE2Q2, GAREM1, RAD17, KMT5A, RHBDD1, ZNF518A, HOMER1, GNPAT, GLI1, YME1L1, SENP6, WNK3, MMGT1, SEC63, ZKSCAN7, RNF14, TET3, STX2, HECTD2, PHGDH, AMMECR1L, TRUB1, CEP290, SMIM13, MMP16,
NAV1, KLF6, SMC6, SHOC2, ARHGAP42, PICALM, LIMS1, DGKI, FKBP14, PRKACB, LARS1, PGM2L1, MAPK1, MSC, MBLAC2, AZIN1, TTLL1, PGM3, DESI2, ZSCAN21, SH3GLB1, PAFAH1B1, SRGAP2C, VLDLR, EXOC5,
TRAPPC6B, CTH, PIBF1, CDC42SE2, JRKL, ACVR1, GOLIM4, PABIR1, PCDHB10, ELP1, KDM1B, DERL1, ZNF30, ZNF322, LATS1, RAB33A, CLIP1, MBTPS2, ATF6, CDC42EP1, MEX3C, LONRF1, SIX1, KRCC1, BCAT1,
ATG4C, FCF1P2, DNAJC10, KLHDC10, ENTPD5, SDC2, PLEKHA1, ZCCHC8, MAPK6, AGTPBP1, RAP2C, GOLT1B, DACT1, ATAD1, TMEM81, ZNF532, TMEM167A, KPNA3, THAP5, ARPC5, SIAH2, YY2, STK39, ME1, TRIQK,
BMP1, MTMR2, PXDN, EDIL3, RWDD4, PPP1R15B, AMMECR1, THNSL1, HEMK2, GUCY1A2, TMEM181, TSTD2, ZNF561, TMEM209, LRRFIP1, TMC3, RNF217, GNB4, IARS1, SHLD2P3, RAP1GDS1, ZDHHC6, CDC42BPA, KIF1B, PPP2R5E,
SLAIN2, KLHL42, ZMPSTE24, MAP4K5, BICD2, ABCB10, KDM4A, BMS1P16, TMEM92, ARMC8, MXD1, AC068279.3, IREB2, CAMSAP2, PYGB, VCPKMT, GNA13, DICER1, ALG10B, HACD2, TRAM1L1, KRAS, CLCN3, LSM14A, C8orf48,
SLC37A3, USP47, AKT3, SGPL1, ENAH, RHOT1, JAK2, C22orf23, BCAP29, CEP120, MACO1, HTRA1, PHLDB2, INPP5F, RNF216, TRPA1, KIF5B, PIGM, CTD-2027I19.2, SLC9D1, AADAT, DR1, HSPA8P4, PTP4A1, ANKRD11,
DCUN1D4, SLC3A2, ADAM22, SERPINH1, RNF216P1, URI1, TAGLN, ACTR2, KLHL9, CCDC174, SLC30A9, TRIM67, SENP7, MSRB3, TRMT13, KBTBD7, ZKSCAN2, PLEKHA8, PHF20L1, GCC1, INHBE, RIMOC1, ROCK1, ZNF507, FPGT

Transcription factor: CEBPG (CCAAT enhancer binding protein gamma)
